microRNA set: Slc7a13
Species: Mus musculus
Database: miEAA, miRTarBase mature

microRNAs (6):
mmu-miR-1903, mmu-miR-466f-3p, mmu-miR-466q, mmu-miR-467f, mmu-miR-669c-3p, mmu-miR-692
